Organism: Homo sapiens
Source: Harmonizome dataset CCLE Cell Line Gene Mutation Profiles
Set type: cell line
Association: gene-cell line associations by mutation of gene in cell line
Measurement: gene mutation by hybrid capture sequencing

Genes (105):
- MINK1 (misshapen like kinase 1)
- TP63 (tumor protein p63)
- KAT6B (lysine acetyltransferase 6B)
- TEC (tec protein tyrosine kinase)
- TNFRSF10B (TNF receptor superfamily member 10b)
- AKAP9 (A-kinase anchoring protein 9)
- PDK1 (pyruvate dehydrogenase kinase 1)
- STK31 (serine/threonine kinase 31)
- CREB3L2 (cAMP responsive element binding protein 3 like 2)
- PRKDC (protein kinase, DNA-activated, catalytic subunit)
- MAF (MAF bZIP transcription factor)
- ILK (integrin linked kinase)
- MAP3K5 (mitogen-activated protein kinase kinase kinase 5)
- AKAP12 (A-kinase anchoring protein 12)
- LAMA1 (laminin subunit alpha 1)
- CARS1 (cysteinyl-tRNA synthetase 1)
- RBPJ (recombination signal binding protein for immunoglobulin kappa J region)
- TTN (titin)
- TSC2 (TSC complex subunit 2)
- CNTN6 (contactin 6)
- AURKC (aurora kinase C)
- CDK11B (cyclin dependent kinase 11B)
- WRN (WRN RecQ like helicase)
- PAX5 (paired box 5)
- CYP2B6 (cytochrome P450 family 2 subfamily B member 6)
- TENM1 (teneurin transmembrane protein 1)
- GSDME (gasdermin E)
- ADGRG4 (adhesion G protein-coupled receptor G4)
- GUCY2C (guanylate cyclase 2C)
- MYLK (myosin light chain kinase)
- PDE4DIP (phosphodiesterase 4D interacting protein)
- CHRNA5 (cholinergic receptor nicotinic alpha 5 subunit)
- PIK3C2A (phosphatidylinositol-4-phosphate 3-kinase catalytic subunit type 2 alpha)
- MAML3 (mastermind like transcriptional coactivator 3)
- CCR5 (C-C motif chemokine receptor 5)
- RECQL4 (RecQ like helicase 4)
- MAP3K14 (mitogen-activated protein kinase kinase kinase 14)
- RYK (receptor like tyrosine kinase)
- NCAM1 (neural cell adhesion molecule 1)
- CACNB2 (calcium voltage-gated channel auxiliary subunit beta 2)
- KRAS (KRas proto-oncogene, GTPase)
- MAP3K4 (mitogen-activated protein kinase kinase kinase 4)
- SPTAN1 (spectrin alpha, non-erythrocytic 1)
- ADAMTS18 (ADAM metallopeptidase with thrombospondin type 1 motif 18)
- ERBB3 (erb-b2 receptor tyrosine kinase 3)
- GCNT2 (glucosaminyl (N-acetyl) transferase 2 (I blood group))
- NFIA (nuclear factor I A)
- PHF3 (PHD finger protein 3)
- FLI1 (Fli-1 proto-oncogene, ETS transcription factor)
- IL1RAP (interleukin 1 receptor accessory protein)
- TRPS1 (transcriptional repressor GATA binding 1)
- MPPED2 (metallophosphoesterase domain containing 2)
- CLTCL1 (clathrin heavy chain like 1)
- ISG15 (ISG15 ubiquitin like modifier)
- FN1 (fibronectin 1)
- AAK1 (AP2 associated kinase 1)
- NR3C1 (nuclear receptor subfamily 3 group C member 1)
- SOS1 (SOS Ras/Rac guanine nucleotide exchange factor 1)
- SULF1 (sulfatase 1)
- NUP98 (nucleoporin 98 and 96 precursor)
- ITIH6 (inter-alpha-trypsin inhibitor heavy chain family member 6)
- ETV1 (ETS variant transcription factor 1)
- TGFBR2 (transforming growth factor beta receptor 2)
- RPS6KL1 (ribosomal protein S6 kinase like 1)
- VEGFC (vascular endothelial growth factor C)
- CDC42BPG (CDC42 binding protein kinase gamma)
- PRKCA (protein kinase C alpha)
- EIF2AK1 (eukaryotic translation initiation factor 2 alpha kinase 1)
- RAC1 (Rac family small GTPase 1)
- ZBTB16 (zinc finger and BTB domain containing 16)
- STRADA (STE20 related adaptor alpha)
- SACS (sacsin molecular chaperone)
- NFKBIA (NFKB inhibitor alpha)
- JAK3 (Janus kinase 3)
- RPS6KA5 (ribosomal protein S6 kinase A5)
- TCERG1L (transcription elongation regulator 1 like)
- NPR1 (natriuretic peptide receptor 1)
- AXL (AXL receptor tyrosine kinase)
- ADAM28 (ADAM metallopeptidase domain 28)
- EPHA6 (EPH receptor A6)
- STAT5A (signal transducer and activator of transcription 5A)
- PTCH2 (patched 2)
- FANCF (FA complementation group F)
- HNF1A (HNF1 homeobox A)
- ROBO2 (roundabout guidance receptor 2)
- PDGFRA (platelet derived growth factor receptor alpha)
- MET (MET proto-oncogene, receptor tyrosine kinase)
- CEP43 (centrosomal protein 43)
- FMN2 (formin 2)
- NR1H2 (nuclear receptor subfamily 1 group H member 2)
- DDR2 (discoidin domain receptor tyrosine kinase 2)
- ADAM29 (ADAM metallopeptidase domain 29)
- PDK4 (pyruvate dehydrogenase kinase 4)
- CNTRL (centriolin)
- ITPR2 (inositol 1,4,5-trisphosphate receptor type 2)
- RPTOR (regulatory associated protein of MTOR complex 1)
- ARID1A (AT-rich interaction domain 1A)
- TAOK2 (TAO kinase 2)
- ASTN1 (astrotactin 1)
- NEK3 (NIMA related kinase 3)
- ATRX (ATRX chromatin remodeler)
- KLK7 (kallikrein related peptidase 7)
- ASPH (aspartate beta-hydroxylase)
- EGF (epidermal growth factor)
- EGFR (epidermal growth factor receptor)

Set: PK59
A immortal human cell line cell that has the characteristics: Human cell line derived from pancreatic cancer. TKG0492 (Deposited from Tohoku Univ.). (Cell Line Ontology, CLO_0050100)
